Disease: Andersen-Tawil syndrome
Species: Xenopus laevis
Database: Alliance of Genome Resources disease annotations
Description: A long QT syndrome that has material basis in autosomal dominant inheritance of a mutation in the KCNJ2 gene which disrupts the rhythm of the heart's lower chambers (ventricular arrhythmia) and results in an unusually small lower jaw (micrognathia), low-set ears, and an abnormal curvature of the fingers called clinodactyly.
Identifier: DOID:0050434
Synonyms: Andersen cardiodysrhythmic periodic paralysis; Andersen cardiodysrythmic periodic paralysis; Andersen syndrome; ATS; long QT syndrome 7; LQT7
Parent terms: is a autosomal dominant disease; is a long QT syndrome
Evidence codes: IEA electronic annotation

Associated genes (2):
- kcnj2.L (potassium inwardly rectifying channel subfamily J member 2 L homeolog): implicated via orthology, IEA based on KCNJ2 (Hsa)
- kcnj2.S (potassium inwardly rectifying channel subfamily J member 2 S homeolog): implicated via orthology, IEA based on KCNJ2 (Hsa)
